Organism: Homo sapiens
Source: ChEA3 tissue library, liver
Content: genes co-expressed with the factor in samples of this tissue

Co-expressed genes (300):
PIGBOS1 SRA1 DUS2 OVCA2 SULT1A3 TMEM258 CCNQ POLR1H AP003419.11 MRPS2 GABARAP MRPL36 RPL23AP1 EMG1 EIF6 SERGEF EEF2KMT EOLA2 RPS6KB2 TMEM191C TEN1 MYG1 RP11-260N14.1 GPS2 PRPF31
CHRNA5 MED11 ZNF593 C15orf61 TSGA13 CWC15 MED8 AC129778.2 OGFOD2 NOL12 SNUPN RP11-434D12.1 GFER CBY1 AK1 UCHL3 NPM1P23 WASHC2EP SVOP TMEM102 RP11-96L14.7 PHKG2 RAB3A ZNF57 SNF8
AC025335.1 TMEM191A SYNJ2BP-COX16 JMJD8 ATG101 NUDT22 RP11-309L24.4 SMIM26 AARSD1 TRIM7 NDUFV2P1 CENPBD1P ANKRD19P SLC68A1 SENP8 IMP3 EMC9 NUBP2 FAM86EP MDP1 ZDHHC4 CHMP4A NKX6-2 VMA12 RPL23AP65
METTL17 NUDT14 FAM86C1P KRT4 STUB1 RP11-81A22.5 OR7E38P SPNS1 RPL23AP53 RP11-264F23.1 RP11-74C1.2 TMEM238L MED6 RP11-211N8.3 RPL13AP25 PMM2 RPL23AP74 ALKBH6 MRPL46 RP11-52B19.10 DGUOK ZNF969P COX20 ATCAY ZNF883
RP11-96C23.11 COG7 C10orf143 PLA2G15 RPL23AP57 RPP38 RIOX1 RPL13AP7 RPL23AP18 CTD-2574D22.6 MISFA RPS4XP16 RPL23AP87 NCOR1P1 RP1-37E16.12 RAB40B BMS1P3 ADIPOQ SLC5A2 ZNF205 LRRC74BNL RPL13AP6 RP11-104G3.2 SLX1B PSMB3
AC156455.2 RPL23AP51 SLC5A10 LINC00674 RXYLT1 RPL13AP3 REP15 SLC25A51 RBFA IQCC NRN1L MBLAC1 TMEM265 ERICH2 CTD-2207L17.1 FADD WASHC2FP MOCS3 SDHAP1 TOMM40 EIF2B2 AC093724.2 RP11-212P7.1 MYL6B RPL23AP2
RP11-903H12.5 LA16C-306E5.2 RPS9P1 RP11-295P9.13 HNRNPCP2 RNF2P1 SPDYE18 RP11-43F13.1 ARL6IP4 RP11-402G3.3 C1QTNF9B RP4-614O4.11 SNX18P26 RP11-343C2.9 GLUD1P2 UBOX5 TMEM231 HMGN2P46 ABHD16A FAM238A RP11-475I24.9 ZNF174 OR6E1P BRD3OS EOLA1
MT1X IDSP1 HSPA14 OR5AK1P TMEM18 POMT1 ERVK3-1 GPN1 CDIPTOSP RNF26 NUPR2 RPS10P2 RPL13P6 RHBDL2 RAB40AL NUS1P2 FAM238B RPL23AP52 C16orf46 TEX12 RP11-111F5.5 CSPG4P5 RP11-505K9.4 EXO5 RP11-145E5.5
RP11-343C2.7 RP11-407P15.1 RP11-25H11.1 FAM161B RPS10P28 CCDC32 TMED6 SRD5A3 RBM4B NAA60 MT1CP RP11-464D20.2 RP5-1065J22.4 GJA9 AC092798.2 TMEM256 RP11-134G8.6 GLUD1P6 MT1DP KRT8P46 POLDIP2 GCSHP3 PFN1P3 IFT38 LIAT1
HCG22 OAZ3 IFITM4P HSFY2 LINC02881 APIP C6orf47 RP1-302G2.5 AC144568.4 RP11-195F19.5 AC007228.8 FAM25A CALML3 AC005779.2 SPINK7 GS1-259H13.13 CTD-2547E10.6 RP11-84A14.6 HMGN2P27 CCL27 KCNE2 ST13P5 BMS1P7 PPP1R2P2 PTCHD3P1
FAM86DP CFAP99 RP11-23J9.6 CD99P1 H3P4 RP11-15B24.3 BMS1P21 AC000095.12 RP11-157L3.6 ADRB3 AC007969.5 PSPC1P1 RP5-937E21.8 PTMAP4 RP11-236F9.2 ZP3RP RP11-403I13.9 RP11-574E24.3 RP11-1223D19.1 RP11-403I13.4 CLCA4 RP11-456N14.6 SCGB1A1 FXYD6-FXYD2 XX-FW81066F1.2
FBXL22 RP11-342A23.1 RP11-795F19.5 UBE2Q2P2 STRIP1 RP11-382B18.5 AAMDC PDE4DIPP4 SLC6A21P CCDC179 RP11-763B22.3 PCBP2P1 UBE2Q2P1 RP11-77K12.5 SAA2-SAA4 RP11-214K3.25 CTD-2285G11.1 TSSK1B PFN1P6 RP11-741G21.1 TSTD3P AC023908.1 MYOT RP11-727A23.1 AC007389.1

Transcription factor: THAP3 (THAP domain containing 3)
